nuclear polyadenylation-dependent CUT catabolic process
Candida albicans SC5314, Gene Ontology annotations

The chemical reactions and pathways occurring in the nucleus and resulting in the breakdown of a cryptic unstable transcript (CUT), initiated by the enzymatic addition of a sequence of adenylyl residues (polyadenylation) at the 3' end the target CUT.

Identifier: GO:0071039
Parent terms: is a nuclear RNA surveillance; is a CUT catabolic process
Aspect: biological process
Evidence codes: IBA biological aspect of ancestor

Genes annotated directly (2):
- RRP6 (exosome nuclease subunit): involved in, IBA
- CAALFM_C109790CA (TRAMP complex RNA-binding subunit): involved in, IBA
